Organism: Homo sapiens
Source: miEAA, GO Annotations indirect mature

microRNAs (28):
hsa-miR-196a-5p, hsa-let-7e-5p, hsa-miR-6755-5p, hsa-miR-4677-3p, hsa-miR-196b-5p, hsa-miR-4476, hsa-miR-6831-5p, hsa-miR-375-3p, hsa-miR-146b-3p, hsa-let-7a-5p, hsa-miR-8065, hsa-miR-98-5p, hsa-miR-4500, hsa-miR-3927-3p, hsa-miR-4458, hsa-let-7b-5p, hsa-let-7c-5p, hsa-let-7g-5p, hsa-miR-6856-3p, hsa-miR-1294, hsa-miR-6841-5p, hsa-miR-202-3p, hsa-miR-6876-5p, hsa-miR-6779-3p, hsa-let-7i-5p,
hsa-miR-4316, hsa-let-7f-5p, hsa-let-7d-5p

microRNA set: mitotic nuclear division (GO:0140014)
